# Loeys-Dietz syndrome ORPHA:60030

Organism: Homo sapiens
Source: Enrichr library Orphanet Augmented 2021
Set type: genes associated with a disease
Resource: http://www.orphadata.org/

Genes (102):
ANXA1, TGFBR2, JAK1, ADAM10, DDX60L, RBMS1, STK17B, TLR1, SAMD9L, AHR, SH3GLB1, LATS2, SLFN5, IFI16, IQGAP1, TRIM34, ITPRIP, NFKBIZ, RPS6KA3, TGFBI, S100A4, PTGS2, SOCS3, ERAP1, SNX18,
DDX60, DNAJC3, DAB2, PRR5L, ATP10D, WASHC4, PICALM, HIPK3, RIGI, RIPK1, MAP3K2, GNS, DOCK11, FNDC3B, ACSL4, IL7R, DPYD, CMTM6, ITGA5, RASA2, GLIPR1, FOSL2, ELK3, BACH1, DUSP6,
MDFIC, RNF149, PDCD1LG2, RECK, TMEM43, SOS2, BST1, MCL1, ANTXR2, TLR6, TENT5A, LY96, ITGB1, NOTCH2, CASP4, ANPEP, AHNAK, SDCBP, IFNGR1, NEK7, KLF6, TBC1D2B, GBP3, CEMIP2, RAB8B,
HIF1A, TMEM71, RP2, BNIP2, CMTM3, LPCAT2, TLR4, IL4R, PARP4, TGFBR1, DSE, MAML2, CSGALNACT2, TNFRSF1A, SAMD9, GBP1, CASP1, SERPINB8, ABCA1, SLFN12, STK38, BIRC2, CD44, PTGER4, CARD6,
ETS1, PTGER2
